Organism: Sus scrofa
Source: miEAA, miRBase Cluster precursor

microRNAs (5):
ssc-mir-181c ssc-mir-181d ssc-mir-23a ssc-mir-24-1 ssc-mir-27a

microRNA set: chr2 65553487 65582245
